# hsa-miR-548ad

Organism: Homo sapiens
Source: Harmonizome dataset TargetScan Predicted Conserved microRNA Targets
Set type: microRNA
Association: target gene-microRNA associations predicted using conserved miRNA seed sequences
Measurement: association by computational motif search

Genes (43):
HOXC8, CBLN1, BNIP2, DCBLD2, KDM6A, MECP2, CXXC5, KCNJ12, KCNJ18, DDHD1, HES1, TNRC6B, SYNCRIP, CLDN3, FAM120A, CMIP, PAX2, SLC7A14, HCFC1, LMO3, ATP8B2, EDEM3, KHSRP, HNRNPA0, SLC39A6,
BAZ2B, GID4, PCBP2, DDA1, SMAD7, PTPRD, EN1, CREBRF, RCC2, RHBDF1, MIR1915HG, CASK, LRRC8A, CNNM3, FBXW7, ONECUT2, IGF2BP1, WNK3

Link: http://www.targetscan.org/cgi-bin/targetscan/vert_70/targetscan.cgi?mirg=hsa-miR-548ad
